# ileum inflammation

Organism: Mus musculus
Source: Mouse Genome Informatics, Mammalian Phenotype annotations of single-gene genotypes

local accumulation of fluid, plasma proteins, and leukocytes in the ileum

Genes whose perturbation gives this phenotype (8):
- Il4 (interleukin 4): Il4/Il13<tm3Anjm>/Il4/Il13<tm3Anjm> PMID:10679097; Il4<tm2Nnt>/Il4<tm2Nnt> PMID:10679097
- Fermt1 (fermitin family member 1): Fermt1<tm1Ref>/Fermt1<tm1Ref> PMID:19057668
- Muc2 (mucin 2): Muc2<wnn>/Muc2<wnn> PMID:18318598; Muc2<eey>/Muc2<eey> PMID:18318598
- Inpp5d (inositol polyphosphate-5-phosphatase D): Inpp5d<tm1Rkh>/Inpp5d<tm1Rkh> PMID:21640975
- Rc3h1 (RING CCCH (C3H) domains 1): Rc3h1<Gt(CC0753)Wtsi>/Rc3h1<Gt(CC0753)Wtsi> PMID:23451046; Rc3h1<san>/Rc3h1<san> PMID:23451046
- Agr2 (anterior gradient 2): Agr2<tm1.2Lpkn>/Agr2<tm1.2Lpkn> PMID:20025862
- Tnf (tumor necrosis factor): Tnf<tm2Gkl>/Tnf<+> PMID:23977107; Tnf<tm2Gkl>/Tnf<+> PMID:18250468; Tnf<em4Boui>/Tnf<+> PMID:33210082
- Il13 (interleukin 13): Il4/Il13<tm3Anjm>/Il4/Il13<tm3Anjm> PMID:10679097

Identifier: MP:0009482
Synonyms: ileitis
Parent terms: is a small intestinal inflammation
